Gene list: regulation of cell projection size
Species: Homo sapiens
Database: Harmonizome dataset GO Biological Process Annotations
Description: A process that modulates the size of a cell projection. (Gene Ontology, GO_0032536)
Link: http://amigo.geneontology.org/amigo/term/GO:0032536
Set type: biological process
Association: gene-biological process associations from curated gene annotations
Measurement: association by literature curation

Genes (8):
NEFM, KEL, WNT7B, XK, NEFL, WNT7A, TWF2, CNTN2
